# ciliary rootlet

Organism: Danio rerio
Source: Gene Ontology annotations
Aspect: cellular component
Evidence codes: IBA biological aspect of ancestor

A cytoskeleton-like structure, originating from the basal body at the proximal end of a cilium, and extending proximally toward the cell nucleus. Rootlets are typically 80-100 nm in diameter and contain cross striae distributed at regular intervals of approximately 55-70 nm.

Genes annotated directly (1):
- odad3 (outer dynein arm docking complex subunit 3): is active in, IBA

Identifier: GO:0035253
Synonyms: cilial rootlet; cilium rootlet
Parent terms: is a cellular anatomical structure; part of cytoskeleton; part of cilium
